Curated Gene Ontology annotations of one organism
Evidence codes: IMP mutant phenotype

isomerase activity (molecular function, GO:0016853)
- D9MPF2 (Glycosyl hydrolase family 13 catalytic domain-containing protein): enables, IMP PMID:24069347

Organism: Erwinia rhapontici
